# cell trailing edge

Organism: Sus scrofa
Source: Gene Ontology annotations
Aspect: cellular component
Evidence codes: IEA electronic annotation

The area of a motile cell opposite to the direction of movement.

Genes annotated directly (1):
- PRICKLE1 (prickle planar cell polarity protein 1): is active in, IEA

Further genes annotated to more specific terms (11):
BST1, DNM2, DNM3, EZR, FLOT1, FLOT2, ICAM5, MYH9, PIP5K1B, PSTPIP1, SCIMP

Identifier: GO:0031254
Synonyms: back of cell; trailing edge
Parent terms: is a cellular anatomical structure
Child terms with annotated genes: uropod (11); cell trailing edge membrane (2)
